Disease: Coronary Artery Calcification
Species: Homo sapiens
Database: Rat Genome Database disease ontology annotations
Description: Calcification of coronary arteries involves early deposition of calcium in the formation of an atherosclerotic plaque.
Identifier: DOID:9008778
Synonyms: CAC
Parent terms: is a hereditary arterial and articular multiple calcification syndrome
Evidence codes: IAGP association of genotype and phenotype; IEP expression pattern

Genes annotated directly (3):
- PHACTR1 (phosphatase and actin regulator 1): IAGP PMID:23394302; IAGP PMID:23561647; IAGP PMID:26789557; 1 more
- SLC20A2 (solute carrier family 20 member 2): IAGP from ClinVar PMID:25741868
- TNFRSF11B (TNF receptor superfamily member 11b): severity, IEP PMID:22943310
